regulation of T cell anergy (GO:0002667)
Mus musculus, miEAA, GO Annotations indirect mature

microRNAs (26):
- mmu-miR-219a-5p
- mmu-miR-181d-5p
- mmu-miR-1187
- mmu-miR-126a-5p
- mmu-miR-9-5p
- mmu-miR-466p-5p
- mmu-miR-210-3p
- mmu-miR-452-5p
- mmu-miR-466e-5p
- mmu-miR-27b-3p
- mmu-miR-128-3p
- mmu-miR-450b-5p
- mmu-miR-27a-3p
- mmu-miR-511-3p
- mmu-miR-30c-5p
- mmu-miR-181a-5p
- mmu-miR-466l-5p
- mmu-miR-466k
- mmu-miR-466i-5p
- mmu-miR-466d-5p
- mmu-miR-466a-5p
- mmu-miR-18a-5p
- mmu-miR-1198-5p
- mmu-miR-199a-3p
- mmu-miR-17-5p
- mmu-miR-126a-3p
